# metaphase variant

Organism: Caenorhabditis elegans
Source: WormBase phenotype annotations

Any variation in the second stage of cell division, between prophase and anaphase, during which the chromosomes become attached to the spindle fibers.

Genes whose perturbation gives this phenotype (2):
- lin-5 (Spindle apparatus protein lin-5): (allele) WBPaper00000008
- pam-1 (Puromycin-sensitive aminopeptidase): (allele) WBPaper00066637

Identifier: WBPhenotype:0002388
Parent terms: is a cell division variant
